Phenotype: chemical compound accumulation: abnormal (ergosterol)
Species: Saccharomyces cerevisiae S288C
Database: Saccharomyces Genome Database phenotype annotations
Parent terms: is a chemical compound accumulation: abnormal

Genes whose perturbation gives this phenotype (1):
- SPF1 (ion-transporting P-type ATPase SPF1): null, classical genetics, ergosterol content of mitochondrial and ER membranes is equivalent in the mutant, in contrast to wil PMID:22918956
